histone H4K16 deacetylase activity, NAD-dependent
Xenopus tropicalis, Gene Ontology annotations

Catalysis of the reaction: histone H4 N6-acetyl-L-lysine (position 16) + NAD+ + H2O = histone H4 L-lysine (position 16) + 2''-O-acetyl-ADP-D-ribose + nicotinamide. This reaction transfers an acetyl group attached to a lysine residue in H4K16 to NAD, producing nicotinamide.

Identifier: GO:0046970
Synonyms: NAD-dependent histone deacetylase activity (H4-K16 specific); NAD-dependent histone H4-K16 deacetylase activity; NAD-dependent histone H4K16 deacetylase activity
Parent terms: is a histone deacetylase activity, NAD-dependent; is a histone H4K deacetylase activity
Aspect: molecular function
Evidence codes: IBA biological aspect of ancestor

Genes annotated directly (1):
- sirt1 (sirtuin 1): enables, IBA
